Kidney-macrophage
Homo sapiens, Enrichr library Tabula Sapiens

Set type: marker genes of a cell type
Resource: https://tabula-sapiens-portal.ds.czbiohub.org/

Genes (100):
- RPS19 (ribosomal protein S19)
- HLA-B (major histocompatibility complex, class I, B)
- RPS28 (ribosomal protein S28)
- CST3 (cystatin C)
- RPL21 (ribosomal protein L21)
- MT-CYB (mitochondrially encoded cytochrome b)
- EEF1A1 (eukaryotic translation elongation factor 1 alpha 1)
- RPS4X (ribosomal protein S4 X-linked)
- RPL35A (ribosomal protein L35a)
- RPL13A (ribosomal protein L13a)
- RPL37A (ribosomal protein L37a)
- RPS29 (ribosomal protein S29)
- RPL39 (ribosomal protein L39)
- MT-ND1 (mitochondrially encoded NADH dehydrogenase 1)
- RPL34 (ribosomal protein L34)
- S100A6 (S100 calcium binding protein A6)
- NACA (nascent polypeptide associated complex subunit alpha)
- RPL30 (ribosomal protein L30)
- ATP5F1E (ATP synthase F1 subunit epsilon)
- RPL7A (ribosomal protein L7a)
- RPS27 (ribosomal protein S27)
- RPL27A (ribosomal protein L27a)
- RPL12 (ribosomal protein L12)
- MT-ND4 (mitochondrially encoded NADH dehydrogenase 4)
- RPL6 (ribosomal protein L6)
- MT-ATP6 (mitochondrially encoded ATP synthase 6)
- RPS27A (ribosomal protein S27a)
- RPS14 (ribosomal protein S14)
- LYZ (lysozyme)
- RPL9 (ribosomal protein L9)
- RPL32 (ribosomal protein L32)
- RPS16 (ribosomal protein S16)
- CTSS (cathepsin S)
- RPS7 (ribosomal protein S7)
- MT-ND4L (mitochondrially encoded NADH 4L dehydrogenase)
- MT-CO3 (mitochondrially encoded cytochrome c oxidase III)
- RPS3 (ribosomal protein S3)
- RPS24 (ribosomal protein S24)
- RPS8 (ribosomal protein S8)
- FOS (Fos proto-oncogene, AP-1 transcription factor subunit)
- RPS15A (ribosomal protein S15a)
- RPLP1 (ribosomal protein lateral stalk subunit P1)
- RPL26 (ribosomal protein L26)
- VIM (vimentin)
- TPT1 (tumor protein, translationally-controlled 1)
- UBA52 (ubiquitin A-52 residue ribosomal protein fusion product 1)
- FTL (ferritin light chain)
- MT-ND2 (mitochondrially encoded NADH dehydrogenase 2)
- RPL19 (ribosomal protein L19)
- RPL36 (ribosomal protein L36)
- RPS20 (ribosomal protein S20)
- RPS21 (ribosomal protein S21)
- HLA-DRA (major histocompatibility complex, class II, DR alpha)
- EIF1 (eukaryotic translation initiation factor 1)
- RPS13 (ribosomal protein S13)
- PTMA (prothymosin alpha)
- RPS2 (ribosomal protein S2)
- RPL11 (ribosomal protein L11)
- RPS6 (ribosomal protein S6)
- CTSB (cathepsin B)
- RPL3 (ribosomal protein L3)
- RPL28 (ribosomal protein L28)
- FTH1 (ferritin heavy chain 1)
- SH3BGRL3 (SH3 domain binding glutamate rich protein like 3)
- RPL18 (ribosomal protein L18)
- RPL18A (ribosomal protein L18a)
- TMSB4X (thymosin beta 4 X-linked)
- CD74 (CD74 molecule)
- PABPC1 (poly(A) binding protein cytoplasmic 1)
- RPLP2 (ribosomal protein lateral stalk subunit P2)
- FAU (FAU ubiquitin like and ribosomal protein S30 fusion)
- AIF1 (allograft inflammatory factor 1)
- S100A8 (S100 calcium binding protein A8)
- RPL5 (ribosomal protein L5)
- SRGN (serglycin)
- TMSB10 (thymosin beta 10)
- RPL29 (ribosomal protein L29)
- MT-ND5 (mitochondrially encoded NADH dehydrogenase 5)
- RPS15 (ribosomal protein S15)
- B2M (beta-2-microglobulin)
- MT-ND3 (mitochondrially encoded NADH dehydrogenase 3)
- RPL15 (ribosomal protein L15)
- S100A4 (S100 calcium binding protein A4)
- RPS9 (ribosomal protein S9)
- RPS11 (ribosomal protein S11)
- CD163 (CD163 molecule)
- MT-CO2 (mitochondrially encoded cytochrome c oxidase II)
- MT-CO1 (mitochondrially encoded cytochrome c oxidase I)
- RPL8 (ribosomal protein L8)
- S100A9 (S100 calcium binding protein A9)
- RPS18 (ribosomal protein S18)
- RPS23 (ribosomal protein S23)
- RPL41 (ribosomal protein L41)
- TXNIP (thioredoxin interacting protein)
- S100A11 (S100 calcium binding protein A11)
- RPL38 (ribosomal protein L38)
- OAZ1 (ornithine decarboxylase antizyme 1)
- TYROBP (transmembrane immune signaling adaptor TYROBP)
- RPL37 (ribosomal protein L37)
- RPS3A (ribosomal protein S3A)
